positive regulation of cardiocyte differentiation
Drosophila melanogaster, Gene Ontology annotations

Any process that activates or increases the frequency, rate or extent of cardiocyte differentiation.

Identifier: GO:1905209
Synonyms: positive regulation of cardiac cell differentiation; positive regulation of heart cell differentiation; up regulation of cardiac cell differentiation; up regulation of cardiocyte differentiation; up regulation of heart cell differentiation; up-regulation of cardiac cell differentiation
Parent terms: is a positive regulation of cell differentiation; is a positive regulation of multicellular organismal process; is a regulation of cardiocyte differentiation
Regulates: positively regulates cardiocyte differentiation
Child terms with annotated genes: positive regulation of cardiac muscle cell differentiation (1)
Aspect: biological process
Evidence codes: IMP mutant phenotype

Genes annotated directly (1):
- mir-1 (mir-1 stem loop): involved in, IMP PMID:16357195
